Pathway: Histidine degradation
Species: Homo sapiens
Database: INOH, ConsensusPathDB

Genes (23):
ALDH1A1, ALDH1A2, ALDH1A3, ALDH1B1, ALDH2, ALDH3A1, ALDH3A2, ALDH3B1, ALDH3B2, ALDH7A1, ALDH9A1, AOC1, AOC2, AOC3, CNDP1, FTCD, HAL, HARS1, HARS2, HDC, HNMT, MAOA, MAOB
